# ZNF492 (zinc finger protein 492)

Organism: Homo sapiens
Source: ChEA3 tissue library, colon
Content: genes co-expressed with the factor in samples of this tissue

Co-expressed genes (300):
RNF222, OPRK1, PSMA3P1, B3GAT2, SPMIP5, CTC-539A10.7, RP11-231P20.2, RP11-820K3.3, LRRC2, AC005176.2, SLC19A4P, RP5-961K14.2, SIAH3, PCDH15, ATP1B4, RP11-730A19.5, RPL23AP29, PSMD10P2, SPACA9, NIFKP4, RP11-809N15.3, RP11-77H9.1, AC083899.1, AC006335.11, CEACAM22P,
SLC36A2, IAPP, FLG2, RPS3AP53, GPR26, AC063976.7, VDAC2P2, RP1-303A1.1, SLIRP-OT1, CFAP263, RP11-430C1.2, CYP3A43, RP11-12D5.5, PRND, MLANA, TMEM78, CDH18, SFT2D3, SLC9A7P1, CTD-2542C24.2, PAAF1, CCDC38, PDILT, SYNPO2L, CTD-2194F4.2,
ANKRD20A19P, MTND5P16, POU5F1P4, RP11-346D6.4, ZNF253, RP11-209M4.1, RBM23, CCDC81, MDS2, PATE4, RP11-606M12.1, RP11-1016B18.1, GLRA3, ELMOD1, DMC1, RPL35AP3, LRRC9, CYP4F8, SHC1P2, RP11-624J6.2, XAGE5, SVOP, CCDC158, SPDYE4, C8orf34,
TERB1, SPATA2P1, RP11-159F24.2, RP11-346I3.2, AP006285.1, AP006285.2, RP11-390M11.1, PRAMEF19, LDHAL6CP, ZNF684, ZNF726, RP11-354K4.1, PXMP4, AC111200.2, HMGN1P28, OPRM1, KLF2P4, NIFKP2, CFAP251, CFAP299, CTC-457E21.5, AL354828.1, RAB11AP1, RP11-586D19.1, ASB18,
PHB1P18, ZNF382, P2RY12, PPIAL4D, LRRC37A9P, CCDC122, LINC03042, PLEKHD1, ZNF766, KIF6, GBP6, TSPAN10, ZNF98, CFAP74, ZNF383, SPATA31A7, CA6, CNDP1, RP11-307A17.2, C1orf146, SLC7A14, RP11-14C10.2, RP11-333E13.4, PGBD4, KIR3DX1,
ZNF578, TMEM213, RPF2P1, STSP1, CTD-2571L23.9, RP1-121G13.3, MRLN, RP11-15G8.1, HTN3, RD3, ATP8B5P, CYP1A2, NPFFR1, DOCK8-AS1, NDST3, APELA, RPL12P23, TSPYL3, CSMD3, ZNF527, ENAM, AC005281.1, RPS23P2, GTF2IP11, RP3-454G6.2,
CRX, CTC-543D15.1, VENTXP4, AC108039.3, ZBTB8B, GALR1, SAG, AF111168.1, AKR1C6P, RP11-267M23.6, RAD9B, ZNF774, AOX2P, OLAH, PINLYP, OR7E15P, KCNA7, KCNMB3, PDCL3P7, MYLK3, NANOG, YPEL5P3, TPTE2P2, TPRXL, ZNF480,
MYCBPAP, LIN28A, SLC36A3, C12orf60, SSTR2, FAM227A, PRDX2P1, ZNF599, DRC8, KRT222, ZNF850, PPP5D1P, HNRNPA1P23, GVQW1, EFCAB6, RP11-762H8.2, PCDHA9, GEMIN2, SLC26A8, CTC-398G3.2, CREG2, HIGD1AP9, MEIOC, WDR31, GOLGA6L22,
POLN, P2RX5-TAX1BP3, MYO15A, SCRG1, OLA1P3, KRT18P61, CD1A, CFAP92, ZNF99, CTD-2521M24.4, AC011753.6, RP11-400G3.3, HTN1, MARCKSL1P2, PKD1L2, CYP17A1, RP11-395A23.1, SHISA9, CYB5R5, YWHAQP5, CYP46A1, TRMT9B, CTC-281F24.3, OAZ3, RPS6P20,
CDH12, KIAA2012, NME7, PGA3, NUTF2P4, EPS15P1, C2orf81, RP11-112N19.1, CTD-3105H18.14, RP11-344N17.12, HOGA1, GLIPR1L2, GP6, HMGB1P39, KRABD5P1, LCLAT1, RP11-529J17.3, MTND2P12, ZNF813, FAM153CP, RPL35P8, CRPPA, CCDC30, ENSAP3, HNRNPA1P54,
TTC7B, INTU, SLC4A8, KLRD1, RP5-1000K24.2, FAM221A, ACOXL, RP11-166B14.1, LCTL, AP003068.18, FAM228B, ZSCAN30, ZC3H8, MTO1, SDHCP4, SLC35E3, KCNJ14, HSP90AB7P, KYNU, AC074019.2, ACBD7, RPL7P2, MCF2L2, TLR7, TMEM192,
AS3MT, CNR2, SLC25A6P4, SCD5, TOGARAM2, ADAM32, MACROD2, POU5F2, ZNF470, ZNF426, PDCL3P1, FGF13, PKNOX1, UQCRHL, C2orf92, CACNA1A, USP8, RPS7P9, CCDC32, AKR1C5P, SLITRK5, ZFP82, ZNF101, MTRFR, FKBP1AP3
